PGAM1
Homo sapiens, Harmonizome dataset Pathway Commons Protein-Protein Interactions

phosphoglycerate mutase 1 (brain). Phosphoglyceric acid mutase (EC 2.7.5.3) is widely distributed in mammalian tissues where it catalyzes the reversible reaction of 3-phosphoglycerate (3-PGA) to 2-phosphoglycerate (2-PGA) in the glycolytic pathway (summary by Chen et al., 1974 [PubMed 4811757]).[supplied by OMIM, Nov 2010] (NCBI Entrez Gene Database, 5223)

Link: http://www.ncbi.nlm.nih.gov/gene/5223
Set type: interacting protein
Association: protein-protein associations from low-throughput or high-throughput protein-protein interaction data
Measurement: association by data aggregation

Genes (572):
PFN1, MIF, ASPH, PLLP, BZW1, APMAP, ERP29, XPOT, RAB3C, HK1, SYNCRIP, ERAP1, TUBB6, UBE3B, PSMB5, UCHL1, LRPPRC, XPO7, TUBB8, ACADVL, SRPK1, CKM, NPM1, NME2P1, CCT6A,
PRDX1, FLNC, PABPC4, GUK1, MAPK13, SNRPF, GNPAT, ECH1, MATR3, SFPQ, ACSL5, CNTNAP2, FAR1, GANAB, PSMA6, PCBP2, FLNA, TSPAN8, DDAH1, MDH2, MYL6, CNN2, CYTH1, MARCKSL1, DHX9,
FH, PPA1, DLD, RAB2A, HSDL2, VIM, CTTN, CKMT1A, DSG1, APP, AHCY, SSRP1, NEDD8, ITGA6, MAP3K5, KRAS, HNRNPAB, STARD10, MYO1C, ADAR, SRP72, NUP188, PSMA1, PHLDB1, ATP5F1A,
SLC25A12, PSMB6, PHB1, IRS4, DRG1, LTN1, VTA1, HRNR, PKN2, TUBA4B, EEF1D, ANXA2, ARCN1, FNTA, THBS1, CYTH3, FANCI, RPSA, CLNS1A, PAK1, PSMB2, FLG2, MX1, CTNNB1, HSPA6,
PCBP3, IQGAP3, KRT18, AIP, ACSL3, TBC1D4, DYNC1LI2, EEF1A2, ATP6V1G2, VAPA, CCT8, CANX, CD44, S100A10, HIRIP3, ATP5PO, CALU, RAC2, TIMM9, ARF5, STXBP1, RBMX, SLC25A24, SEPTIN7, UBE2N,
DDX39B, VPS51, AGPS, LBR, HADHB, CPLX1, DNM2, EEF2, TUBB3, UBE2K, BPNT1, CCT2, TPM1, H1-4, PSMB7, RAB35, MYO18A, TUBA1C, ASB16, PDZD8, HNRNPD, TAF15, CALR, ARF6, DHX30,
TMEM109, EXOC4, ERC2, ALDOA, TUBA4A, PSMA4, NSDHL, G3BP1, TMX1, SPTBN1, LDHA, RAB2B, CDH1, DSP, ACTB, MAP1B, NUDT3, CEBPA, RAB14, RNH1, HSPD1, TTC39B, CDK1, TXNDC5, IQGAP1,
ENO1, UQCRC2, CTNND1, H1-1, PCP4L1, PAFAH1B1, RAB1A, RAB7A, B3GAT3, TMPO, PSMB3, RABL6, YWHAE, TLN1, RPS18, YWHAB, APBB1, DSTN, PCP4, IQCB1, SCCPDH, PFDN2, HNRNPH1, SNX5, ITGB1,
CAPZA1, NSF, PIK3CA, PEA15, SLC3A2, NEFM, TRIM28, HNRNPK, RPL28, RPLP2, TRIM21, PPP1CA, SH3BGRL2, BSG, DRC4, DNAJA1, FAR2, FBXO2, CLIC1, DYNLL1, PGD, DYNC1I2, GRB10, HNRNPR, ANKAR,
SRP54, G6PD, EEF1A1, GNAI1, MDM2, PPP1CC, PTBP1, TAGLN2, PPP1CB, VDAC2, DNAH1, LGALS4, NTPCR, LGALS3, COLGALT1, TPM4, PTGES2, PDIA3, TFRC, GPC4, BCAP31, CEP290, VDAC3, RTN4, HNRNPA3,
DPYSL2, TPI1, SLC2A1, HSP90AB1, OXCT1, PTPN1, STXBP5, HSP90AA1, SRP9, DCTN1, PSMB1, ATP1A1, DTYMK, AKT1, YWHAQ, NACA, HLA-H, ARHGAP8, LDHAL6A, CFL1, SGPL1, ARHGAP1, TCP1, MAPRE1, DNM1,
ALDH1B1, PLS1, RHOC, TWF2, DTD1, SEPTIN2, CHMP2A, QDPR, NIPSNAP2, EPB41L2, BZW2, EIF4A1, HNRNPU, EHD1, OAT, LLGL2, SEC16A, NIPSNAP1, CBR1, STIP1, CACYBP, ILF2, RPS14, SHMT2, NRF1,
SIRT7, MRPL16, TMOD2, GLS, ILF3, MARCKS, HSPE1, PSMA5, TUBA1B, DIAPH1, RALB, CSE1L, AICDA, YWHAZ, MYH14, KRT8, CYCS, CUL3, TMOD3, RAB11A, TMED10, SAR1A, AHSG, SVOPL, PSMA3,
COPB2, TUBB4B, SARNP, MDH1, GNB2, PTMA, UBA1, BOLA2, SEPTIN11, PKM, EIF5A2, RRAS, SCP2, P4HB, GSTM1, SLC25A1, HSPA8, TMEM33, SLC5A3, ARF1, YBX1, PPP3R1, ITGA11, EIF5AL1, TACSTD2,
PRKDC, PCNA, HSD17B4, NASP, PFKL, SPATA24, PPIB, RPN1, EEF1B2, MYO1E, PHB2, CYTH2, IGF2BP1, SEPTIN9, SFN, COPA, PFKP, EXOC1, DUSP23, PCBP1, UNG, GRPEL1, TUBB2A, PTPN11, PIGS,
CALB1, CAPZB, SERBP1, H1-6, CYFIP1, H1-2, CALM1, VDAC1, SKP1, FDFT1, CRISPLD2, EIF5A, PKP4, ANXA5, EPCAM, BASP1, HSPH1, TUBB, GCN1, CLTC, IMMT, ATP5F1B, IGF2BP2, RAN, DES,
GFM1, ESYT1, KIF5B, ITGB4, HNRNPL, GLUD2, YWHAG, GSTP1, ATP2A2, HSPB1, TUBA1A, SERPINH1, LOX, S100A11, PDIA4, UQCRC1, PGAM2, SMN2, DYNC1H1, CYC1, NAA15, HLA-B, FUBP1, XPO1, CAB39,
S100A2, SLC25A13, ARF3, LRRC59, CCT3, ECPAS, DDX3X, ARF4, PRDX3, TYMS, ZC3H15, HSPA5, PRDX6, ADD3, PGK1, TPD52L2, SNAPIN, PEBP1, DDX1, RHEB, NUDT4, ITGA2, HNRNPA0, KRT7, TPD52,
EPRS1, NUDC, CCT4, GFAP, RCN2, UBE2V1, MYH9, CNOT9, VSNL1, GDI2, SQOR, PSMA2, EMD, ANGPT2, PLS3, CKB, SLC25A3, RALA, ADAP1, ANXA3, GDI1, PIK3R2, PGAM4, HADHA, SEC22B,
TPM3, PPIF, AP3S1, AP1B1, SPTAN1, HNRNPF, NUCLEOLIN, ENO3, CD9, CHMP4B, CCT5, DCD, ACTN1, NAP1L1, TFG, MYH10, ARL1, HBA2, GEMIN2, MAPK1, HNRNPA2B1, COPB1, ATF2, PRKD1, DDOST,
PHGDH, FUS, ERO1A, EIF5B, PABPC1, PRDX5, NAP1L4, GEMIN4, MYDGF, LDHB, HNRNPH2, HLA-A, FSCN1, ASB9, CS, LPCAT2, RAB6A, HNRNPA1, MAG, MSR1, PLEK2, POTEE, ATP2A3, HSPA9, AP2B1,
ETHE1, PPIA, RRBP1, PDS5A, GAPDH, CDIPT, EHD4, PITPNB, ACBD5, KPNB1, RANBP1, MBP, ADD1, UBC, CPT1A, PDIA6, PSMD2, ACP1, ALB, NEFL, FASN, ANXA1, PSMA7, ARL4D, SYN2,
SLC25A5, PARP1, EEF1A1P5, AHNAK, HNRNPC, NONO, PTPN9, REPS1, CRYAB, IGHG1, HSP90B1, XRCC6, CAP1, PAICS, FYCO1, FLNB, UCK2, CALCOCO2, RPN2, SFXN1, VAMP2, RPS3
